Organism: Homo sapiens
Source: Harmonizome dataset GeneRIF Biological Term Annotations
Set type: biological term
Association: gene-biological term associations from literature-supported statements describing functions of genes
Measurement: association by literature curation

Genes (18):
AGO1, CNOT8, CPEB1, CPEB3, CSF1, ELN, MAPK14, MAPKAPK2, NUCLEOLIN, PABPC1, PAN3, PARN, PATL1, PTGS2, TNF, TNRC6A, TOB1, ZFP36

Set: deadenylation
